Organism: Homo sapiens
Source: ChEA3 tissue library, colon
Content: genes co-expressed with the factor in samples of this tissue

Co-expressed genes (300):
CAPN5, ESRRA, RFLNA, PPP1R1B, SACK1E, CACFD1, TST, CKMT1A, IHH, TJP3, SEMA4G, LGALS4, ATP2C2, ADCY6, USH1C, MAPK13, RP11-903H12.5, SULT1A4, PLEKHA6, ACADS, MMP15, ST14, KCNQ1, GUCY2C, CANT1,
CLDN3, TMEM54, BDH1, SLC44A4, MISP, NBL1, RAPGEFL1, LDHD, HSD11B2, MGAT4B, EPHA10, GALNT12, NHSL3, TPRN, AKR7A3, KLC4, GPT, BICDL2, AOC1, PTK6, AMN, FOXA3, ELF3, LLGL2, NR2F6,
ARHGEF16, STARD10, DAB2IP, B4GALNT3, CDC42EP5, STAP2, SEPHS2, CLDN7, AKAP1, SMPD3, GRTP1, TCEA3, DTX4, HDHD3, GBA2, GOLM1, GRAMD4, ARHGEF10L, VILL, PRR15, CNNM4, TRPM4, MINK1, VIPR1, FUT4,
HNF4A, ZDHHC3, NRARP, PLEKHG6, VSIG2, GSTK1, ST6GALNAC1, VDR, REP15, HADH, C1orf21, MYO1D, TMEM184A, IMPA2, GMDS, TSPAN15, PXMP2, CDC50B, FXYD3, CGN, RETSAT, CEBPA, ACAA1, NANS, PCDH1,
ZNF219, ANKRD9, SLC39A5, PAQR8, PADI2, RBM47, DLG3, SDC1, RPS6KA1, PLA2G4F, SULT1A1, PGAP3, ARHGAP44, EPS8L3, GIPC1, PITPNM3, C6orf47, PFKL, KIF13B, PLCD3, SLC22A23, GNA11, NR1I2, ESRP2, GALM,
TSPAN3, CDH1, MVP, TP53I3, MCU, GALNT7, CAMSAP3, SLC35D2, VAV3, RP11-77K12.7, CC2D1A, MYH14, SRC, LGALS9B, TMPRSS2, EPCAM, SHROOM1, CASP7, DNM2, RNF103, MPST, DGAT1, SLC35B3, PLEKHJ1, GAK,
MTMR11, SLC6A7, SUCLG2, CYP4F12, IRF6, RAB25, CHP2, ARSD, RASSF7, ACSS2, ABR, NUDT16, NAA60, ZBED1, MPND, ABO, PAPSS2, ABHD17C, OS9, MYO7B, CHMP4B, ANXA11, ANO10, RP11-419C5.2, PPP1R14D,
PACSIN2, DGKQ, B3GNT3, SLC67A1, MALL, MARVELD3, RORC, GPA33, WNK4, GPD1L, CMBL, MAPK3, KLK1, ALKBH7, MPC2, PLCD1, SRI, ERBB2, TFCP2L1, SLC44A3, MOB3B, EXOC3L4, BAG1, KCNK5, TPSG1,
CDS1, C2orf72, OSBPL7, OTULINL, EPHX2, CORO1B, FZD5, LGALS9C, NIPAL2, TRABD2A, HACL2, UNC13B, AKR1B10, CDC42BPG, ATP1A1, KRCC1, CHPT1, HEPH, CISD3, PREP, PINK1, TTC22, CWH43, OPLAH, CES3,
CAMK2N1, BCL2L15, UGP2, PDXDC1, ERN2, CHST5, PLEKHH1, PARM1, HOOK2, PHETA1, TPRG1L, TDP2, MYO1A, VPS51, CLRN3, ERGIC1, MLXIP, ITPKA, COXFA4L3, ZBTB7B, PTPRH, SLC9A1, RAVER2, BAIAP2L2, MGLL,
GDE1, SLX1A, SYT13, FCSK, MAOA, CMAS, COQ9, PIK3C2B, COBL, MYB, MST1R, AHCYL2, ACVR1B, SGK2, MRPL35, SH3BGRL2, FAR2, HECTD3, URAD, SLC35D1, APOBR, WASHC2C, CORO2A, MT-CO3, INF2,
TMEM253, PAFAH2, PLEKHA7, PRR5L, ATP2A3, CAPN15, SPACA4, EPN3, GSDMB, NOXA1, TPMT, TOX3, PRKAB1, SCNN1A, CDKN2B, HIGD1A, KRT19, ACVRL1, TNFRSF11A, SLC9A2, HSD17B11, P2RY1, ACADVL, DECR1, TAX1BP3

Transcription factor: CDX1 (caudal type homeobox 1)
